Organism: Dictyostelium discoideum
Source: Gene Ontology annotations
Aspect: molecular function
Evidence codes: IBA biological aspect of ancestor; IEA electronic annotation; ISS sequence or structural similarity

Genes annotated directly (5):
- DDB_G0272014 (hypothetical protein): enables, IEA; IBA
- ccbl (cysteine-S-conjugate beta-lyase): enables, ISS; IBA
- DDB_G0287711 (hypothetical protein): enables, IEA; IBA
- DDB_G0274713 (1-aminocyclopropane-1-carboxylate synthase): enables, IBA
- DDB_G0282467 (1-aminocyclopropane-1-carboxylate synthase): enables, IBA

Genes annotated directly: enables, IEA (5):
aatA, aatB, argD, DDB_G0285899, tat

Further genes annotated to more specific terms (6):
- gabT
- DDB_G0286603 (glucosamine-fructose-6-phosphate aminotransferase)
- serC (phosphoserine aminotransferase)
- agxt (alanine-glyoxylate aminotransferase)
- oatA (ornithine 5-aminotransferase)
- bcaA (branched-chain amino acid aminotransferase)

GO term: transaminase activity
Catalysis of the transfer of an amino group to an acceptor, usually a 2-oxo acid.
Identifier: GO:0008483
Synonyms: aminotransferase activity
Parent terms: is a transferase activity, transferring nitrogenous groups
Child terms with annotated genes: N2-acetyl-L-ornithine:2-oxoglutarate 5-transaminase activity (1); L-ornithine transaminase activity (1); O-phospho-L-serine:2-oxoglutarate transaminase activity (1); L-kynurenine:2-oxoglutarate transaminase activity (2); 4-aminobutyrate:2-oxoglutarate transaminase activity (1); L-kynurenine:glyoxylate transaminase activity (1); L-2-aminoadipate:2-oxoglutarate transaminase activity (1); amino acid transaminase activity (10)
